Organism: Rattus norvegicus
Source: Rat Genome Database disease ontology annotations
Evidence codes: ISO sequence orthology

Genes annotated directly (1):
- Snapc4 (small nuclear RNA activating complex, polypeptide 4): ISO from OMIM; ISO from ClinVar PMID:25741868

Disease: NEURODEVELOPMENTAL DISORDER WITH MOTOR REGRESSION, PROGRESSIVE SPASTIC PARAPLEGIA, AND OROMOTOR DYSFUNCTION
This disease is an autosomal recessive disorder characterized by onset of progressive motor abnormalities in early childhood after normal early development. Affected individuals show regression of motor function with axial hypotonia, appendicular spasticity, and ataxic gait or loss of ambulation. Short stature and small head circumference or microcephaly are observed.
Identifier: DOID:9007986
Synonyms: NEDRSO
Parent terms: is a hereditary spastic paraplegia; is a Neurodevelopmental Disorders
